Organism: Homo sapiens
Source: miEAA, miRPathDB KEGG mature

microRNAs (21):
hsa-miR-200b-5p hsa-miR-6861-3p hsa-miR-4535 hsa-miR-7114-5p hsa-miR-659-5p hsa-miR-6772-3p hsa-miR-6733-3p hsa-miR-1298-3p hsa-miR-6801-5p hsa-miR-324-5p hsa-miR-125a-5p hsa-miR-4497 hsa-miR-484 hsa-miR-200a-5p hsa-miR-1260b hsa-miR-193b-3p hsa-miR-146b-3p hsa-miR-92a-3p hsa-miR-423-5p hsa-miR-492 hsa-miR-615-3p

microRNA set: Biosynthesis of amino acids
